Organism: Mus musculus
Source: CellMarker 2.0
Tissue: Skin
Condition: normal

Marker genes (2):
- Ifng (interferon gamma): experiment (PMID 34667159)
- Tnfα: experiment (PMID 34667159)

Cell type: T helper 1(Th1) cell, Skin
Cell Ontology: CL:0000545
Papers: MiR-193b-3p-ERBB4 axis regulates psoriasis pathogenesis via modulating cellular proliferation and inflammatory-mediator production of keratinocytes. Cell death & disease 2021 (PMID 34667159)
